Gene list: dqb1
Organism: Homo sapiens
Source: Harmonizome dataset GeneRIF Biological Term Annotations
Set type: biological term
Association: gene-biological term associations from literature-supported statements describing functions of genes
Measurement: association by literature curation

Genes (12):
- TAP2 (transporter 2, ATP binding cassette subfamily B member)
- INS (insulin)
- HLA-DQB1 (major histocompatibility complex, class II, DQ beta 1)
- TNF (tumor necrosis factor)
- LY6G6D (lymphocyte antigen 6 family member G6D)
- HLA-DRB1 (major histocompatibility complex, class II, DR beta 1)
- HLA-DQA1 (major histocompatibility complex, class II, DQ alpha 1)
- MUSK (muscle associated receptor tyrosine kinase)
- HLA-B (major histocompatibility complex, class I, B)
- HLA-C (major histocompatibility complex, class I, C)
- HLA-A (major histocompatibility complex, class I, A)
- HLA-DPB1 (major histocompatibility complex, class II, DP beta 1)
